Organism: Homo sapiens
Source: Harmonizome dataset Pathway Commons Protein-Protein Interactions
Set type: interacting protein
Association: protein-protein associations from low-throughput or high-throughput protein-protein interaction data
Measurement: association by data aggregation

Genes (8):
ELAVL2, EWSR1, GAP43, NFX1, NXF1, PHF20L1, SUMO1, UBC

Set: ELAVL4
ELAV like neuron-specific RNA binding protein 4.  (NCBI Entrez Gene Database, 1996)
Link: http://www.ncbi.nlm.nih.gov/gene/1996
